URAVR
Caenorhabditis elegans, WormBase anatomy annotations

Ring motor neuron

Identifier: WBbt:0004934
Parent terms: is a URA; is a head neuron; part of anterior ganglion (post)

Genes expressed here (31):
- dop-6 (G-protein coupled receptors family 1 profile domain-containing protein): WBPaper00050525; WBPaper00060815
- unc-7 (Innexin;Innexin unc-7): WBPaper00034741
- flp-22 (SPSAKWMRF-amide 3): WBPaper00024197
- ocr-2 (Ion transport domain-containing protein): WBPaper00060815
- unc-9 (Innexin;Innexin unc-9): WBPaper00034741
- exc-7 (RRM domain-containing protein): WBPaper00058767
- acr-2 (Acetylcholine receptor subunit beta-type acr-2): WBPaper00060815
- unc-17 (Vesicular acetylcholine transporter unc-17): WBPaper00049020; WBPaper00060815 | enriched, WBPaper00065841
- ace-4 (Carboxylic ester hydrolase): WBPaper00049020
- glr-8 (Ionotropic glutamate receptor L-glutamate and glycine-binding domain-containing protein): WBPaper00060815 | enriched, WBPaper00065841
- ceh-31 (Homeobox protein ceh-31): WBPaper00060123 | enriched, WBPaper00065841
- lim-7 (LIM/homeobox protein lim-7): WBPaper00032477
- cfi-1 (AT-rich interactive domain-containing protein cfi-1): WBPaper00005226 | enriched, WBPaper00065841
- acr-5 (Acetylcholine receptor subunit alpha-type acr-5): WBPaper00060815 | enriched, WBPaper00065841
- ace-3 (Carboxylic ester hydrolase): WBPaper00049020
- flp-32 (FMRF-Like Peptide): WBPaper00060815 | enriched, WBPaper00065841
- sox-2 (HMG box domain-containing protein;Transcription factor sox-2): WBPaper00047042; WBPaper00048517 | enriched, WBPaper00065841
- tax-2 (Cyclic nucleotide-binding domain-containing protein): uncertain, WBPaper00060815
- lin-41 (Protein lin-41): WBPaper00061922
- smp-2 (Sema domain-containing protein): uncertain, WBPaper00005258
- srh-15 (Serpentine Receptor, class H): WBPaper00060815
- unc-86 (Transcription factor unc-86): WBPaper00001357; WBPaper00060123; WBPaper00060815 | enriched, WBPaper00065841
- lgc-38 (Gamma-aminobutyric acid receptor subunit beta): WBPaper00050266 | enriched, WBPaper00065841
- daf-9 (3-ketosteroid oxygenase;Cytochrome P450): WBPaper00005054; WBPaper00005086 | uncertain, WBPaper00005086
- wrk-1 (Ig-like domain-containing protein): uncertain, WBPaper00033047
- frpr-18 (FMRFamide peptide receptor frpr-18): WBPaper00050063
- cho-1 (High-affinity choline transporter 1): WBPaper00049020 | enriched, WBPaper00065841
- flp-21 (GLGPRPLRF-amide): WBPaper00006174; WBPaper00024197; WBPaper00050713
- glr-4 (GLutamate Receptor family (AMPA)): WBPaper00004567; WBPaper00060815 | enriched, WBPaper00065841
- glr-5 (GLutamate Receptor family (AMPA)): WBPaper00004567 | enriched, WBPaper00065841
- nlg-1 (Carboxylesterase type B domain-containing protein;Neuroligin-1): WBPaper00035615; WBPaper00038444

Genes expressed here: WBPaper00060123 (13):
- ceh-100 (Homeobox domain-containing protein)
- ceh-21 (Homeobox protein ceh-21)
- ceh-30 (Homeobox protein ceh-30)
- ceh-38 (Homeobox protein ceh-38;One cut domain family member)
- ceh-39 (Homeobox protein ceh-39)
- ceh-41 (Homeobox domain-containing protein)
- ceh-44 (Homeobox protein cut-like ceh-44)
- ceh-48 (One cut domain family member)
- ceh-58 (Homeobox domain-containing protein)
- ceh-74 (Homeobox domain-containing protein)
- ceh-82 (Homeobox domain-containing protein)
- ceh-88 (Homeobox domain-containing protein)
- ceh-89 (Homeodomain-only protein)

Genes expressed here: enriched, WBPaper00065841 (188):
abts-1, acc-4, acr-18, acr-19, agr-1, AH9.6, arrd-17, B0198.3, B0252.5, bam-2, best-9, brc-2, C01C4.3, C03B1.2, C04C3.6, C05G5.5, C06E4.2, C06E7.2, C08F1.8, C09G1.4, C10C6.12, C14A11.2, C14A11.5, C14F11.7, C30A5.16,
C30A5.4, C30B5.6, C31H2.14, C31H5.7, C33B4.4, C37A5.11, C40H5.2, C44H4.6, C50D2.6, C51E3.10, C54D10.5, cal-1, cam-1, cfz-2, cha-1, clc-7, cle-1, col-163, col-99, cutl-15, cutl-22, cyp-23A1, cysl-1, D2007.2, daf-37,
dbn-1, DH11.5, dmsr-2, dmsr-6, dop-5, E01G4.5, E01G4.7, egl-26, F13E9.11, F14B6.2, F23C8.13, F26F2.10, F28E10.1, F31B12.3, F35C8.9, F38B6.2, F46C5.2, F46C5.4, F46C5.7, F57B1.5, F58A3.4, fbxa-24, fbxc-41, flp-15, fmi-1,
fmil-1, frpr-15, frpr-19, gbb-2, gfrl-1, glb-29, gnrr-5, grl-8, grl-9, H01G02.3, H35N09.1, hlh-8, hot-9, igcm-4, iglr-3, jkk-1, K07F5.8, K10D6.4, kal-1, kcnl-2, kin-4, ksr-1, lgc-10, lgc-39, lgc-40,
lgc-46, lgc-57, lgc-58, lgc-9, lin-18, lin-25, linc-165, lrch-1, lron-11, lron-5, lst-5, M03F8.6, M7.12, M7.8, madd-4, mapk-15, mihp-1, mtcl-1, nca-2, ncx-4, nep-1, neto-1, nhr-138, nhr-186, nlp-1,
nlp-11, nlp-35, nlp-47, nlp-88, npr-15, npr-18, npr-19, npr-2, npr-22, npr-28, npr-3, npr-6, nspg-4, nssp-50, pes-4, pfut-1, picc-1, pkc-2, plc-1, ptl-1, R05G6.10, R13H4.5, ser-1, ser-5, ser-6,
shw-3, smd-1, sng-1, sol-1, sprr-2, srab-4, srsy-2, T05E7.4, T10B10.4, T10H10.2, T19C4.5, T25B9.3, tag-180, try-3, twk-13, twk-29, ugt-50, unc-105, unc-58, vab-3, W03F9.4, W05B10.6, Y105E8A.1, Y119D3B.10, Y37E11AL.1,
Y44A6D.5, Y44A6D.6, Y50D4B.1, Y52B11A.4, Y53F4B.12, Y53F4B.51, Y54G2A.16, ZC404.15, ZK1320.13, ZK185.2, ZK742.6, ZK757.2, ZK816.1
